Transcription factor: ZNF347 (zinc finger protein 347)
Species: Homo sapiens
Database: ChEA3 tissue library, cervix
Content: genes co-expressed with the factor in samples of this tissue

Co-expressed genes (300):
ZNF844, ZNF382, C3orf70, AC073065.3, WDR31, CYB5A, NMNAT1, ZNF665, DISP2, COQ10B, MANSC1, RASGRP3, FBXO48, ZNF850, DNAL1, EFCAB12, LCMT2, DNTTIP2, EFCAB11, ZNF490, PEAK3, CTRC, TRIM73, CDKAL1, IZUMO2,
KCNJ15, C18orf32, LRRC57, ZNF660, CA14, EYA3, NANOG, TNFRSF9, RILPL2, MCF2L2, FRMPD1, ZNF426, LLPH, ZNF793, DNMT3A, C2orf81, TTC7B, ZNF527, RPS6KA6, ZNF568, MOBP, HIF3A, DACT3, CYP20A1, NOS1,
EYA1, AC010287.1, TMEM130, STAP2, DLEU1, HOOK3, ISY1, USP8, SEMA4D, ELOC, CCR4, BMPR1B, CTD-2245F17.3, ZNF708, KCNJ3, TSLIG1, MTRNR2L10, HAMP, TSPAN10, OR7D2, RBM7, TRMT9B, GLB1L3, ST8SIA4, NPFFR1,
CCNB3P1, ZNF506, RIT1, MAP3K7CL, SLC30A4, CFAP92, LAMTOR3, NT5DC3, CFAP221, SSH1, ZNF268, BTBD9, TMBIM4, MRPS18C, TPH1, SCYL3, GMEB1, TRAPPC2B, SPATA17, RRN3P1, IGHVII-30-43, SAG, ITGAX, MYCBPAP, SLC16A10,
AC016712.1, PLIN5, RP11-307A17.2, ZPR1, LAIR1, ZNF747, IL16, MORN3, ITK, RP11-346I3.2, FCRL2, SLC11A1, TRIM13, CD47, CTSW, XPNPEP3, CATSPERG, SPN, FCAR, KCNJ2, CD28, PLEKHA3, KIN, SLC7A7, DNAAF1,
GPALPP1, APOBEC3D, MTRNR2L3, MRPS33, CCDC81, RAB21, LIMS1, LY9, MR1, SLC24A4, ALDH2, NSRP1, MSR1, ATAD3C, BCL2L15, ITIH5, IGSF6, KIAA2012, SNRNP35, CORIN, DAPK2, PDGFA, BTBD19, IL5RA, RRN3P3,
RP11-1348G14.1, TMEM154, KCNK6, RP11-15G8.1, B3GAT2, DOCK8, ZNF430, CAPS, FBXW10, LILRA5, CYP4V2, SLC25A21, ANKRD12, FCER1G, RNFT2, DRAXIN, TIMM9P3, SPIB, CREM, ZNF681, CABYR, GHR, GPR85, TNFSF13B, UBE2B,
RBPJ, IL7R, RFTN2, ATG10, RP11-60C6.8, RASGEF1B, CYP4F8, LILRA6, HYPK, HCAR1, UNC13C, ARID3A, JMJD1C, PLEKHD1, KLHL6, RP11-21I4.4, AC005176.1, BECN1P2, HMGN1P32, RP11-1059L18.1, RP11-499O7.4, RP11-640A1.4, RP6-14C6.3, LRRC69, TPRKB,
MRPS17P1, RP11-38O23.4, SDF2, PTPRE, ALOX5AP, SLC35E3, NEUROD2, RP11-745O10.4, ARHGAP15, DDX25, RP11-44M6.3, RP11-382D8.5, ZNF90, MAN1C1, RPL35AP18, SLIRP, CAMK2B, FEM1A, RP11-113I24.1, FLT3LG, USHBP1, FYB1, C3orf62, EVI2A, LYRM2,
SLC2A14, ZNF701, CRYZL1, FGR, IL6, HS3ST3B1, ZNF788P, HLA-F, RP11-586D19.1, HCLS1, RP11-178H8.3, AC079150.2, CADM1, TMEM35B, GTF2IRD2, NR1I3, ENTPD1, MAP3K13, SOX11, COA8, CSF2RA, RP11-846F4.14, SCRG1, SENP7, TANK,
CXCL5, AL592183.1, SLC9A4, CFAP68, CYP3A43, CASP4, FERMT3, RP11-10O17.1, NEUROD6, PKD2L2, PTPN22, SDCCAG8, YWHAQP5, COMMD6, PCDHB11, MTCYBP4, OC90, FXYD6P3, GLRX, AC090498.1, ZNF26, SERPINA1, NAAA, SNX22, ARHGDIB,
ZFP14, ZNF626, IGLVI-63, RAMAC, TBC1D7, AIF1, LL0YNC03-29C1.1, SDAD1P3, PYGM, SLC51A, ZNF414, RP11-730A19.5, SIGLEC27P, RP11-465I4.3, LCP1, USP4, NDUFB1, MS4A2, RIPOR2, RP11-580J4.1, CD36, SCNM1, VPS35L, DOCK8-AS1, RP11-44F14.1
